GO term: low-density lipoprotein particle binding
Species: Homo sapiens
Database: Gene Ontology annotations
Description: Binding to a low-density lipoprotein particle, a lipoprotein particle that is rich in cholesterol esters and low in triglycerides, is typically composed of APOB100 and APOE, and has a density of 1.02-1.06 g/ml and a diameter of between 20-25 nm.
Identifier: GO:0030169
Synonyms: LDL binding
Parent terms: is a lipoprotein particle binding
Aspect: molecular function
Evidence codes: IBA biological aspect of ancestor; IDA direct assay; IEA electronic annotation; IMP mutant phenotype; IPI physical interaction; ISS sequence or structural similarity

Genes annotated directly (17):
- CD36 (CD36 molecule (CD36 blood group)): enables, IDA PMID:10772654; IBA; IEA
- CDH13 (cadherin 13): enables, IDA PMID:16013438
- COLEC12 (collectin subfamily member 12): enables, IDA PMID:11564734; IBA
- CRP (C-reactive protein): enables, IDA PMID:18322245; IBA
- LDLR (low density lipoprotein receptor): enables, IMP PMID:6299582; IEA
- LIPC (lipase C, hepatic type): enables, ISS
- MSR1 (macrophage scavenger receptor 1): enables, IBA; IEA; ISS PMID:12376530
- PCSK9 (proprotein convertase subtilisin/kexin type 9): enables, ISS; IEA
- PLTP (phospholipid transfer protein): enables, IDA PMID:29883800
- SAMD1 (sterile alpha motif domain containing 1): enables, ISS
- SCARB1 (scavenger receptor class B member 1): enables, IDA PMID:9211901; IBA
- SCARF1 (scavenger receptor class F member 1): enables, IDA PMID:9395444; IBA
- SORL1 (sortilin related receptor 1): enables, IPI with APOE PMID:17326667; IPI with APOA5 PMID:17326667
- STAB1 (stabilin 1): enables, IDA PMID:12077138; IEA
- STAB2 (stabilin 2): enables, IDA PMID:12077138; IBA; IEA
- THBS1 (thrombospondin 1): enables, IDA PMID:6693501
- TREM2 (triggering receptor expressed on myeloid cells 2): enables, IDA PMID:27477018
